# metal ion transport

Organism: Rattus norvegicus
Source: Gene Ontology annotations
Aspect: biological process
Further genes annotated only to more specific terms: 626
Evidence codes: IBA biological aspect of ancestor; IDA direct assay; IEA electronic annotation; IMP mutant phenotype; ISO sequence orthology; ISS sequence or structural similarity

The directed movement of metal ions, any metal ion with an electric charge, into, out of or within a cell, or between cells, by means of some agent such as a transporter or pore.

Genes annotated directly (12):
- Trpm4 (transient receptor potential cation channel, subfamily M, member 4): involved in, IBA
- Slc8a3 (solute carrier family 8 member A3): acts upstream of or within, ISO
- Lrp2 (LDL receptor related protein 2): involved in, IDA PMID:15126248; IEA; ISO
- Abcc2 (ATP binding cassette subfamily C member 2): acts upstream of or within, ISO
- Trpm6 (transient receptor potential cation channel, subfamily M, member 6): acts upstream of or within, ISO | involved in, IEA
- Atp1b3 (ATPase Na+/K+ transporting subunit beta 3): involved in, IDA PMID:15327400
- Slc11a1 (solute carrier family 11 member 1): involved in, IEA; ISO
- Tmem43 (transmembrane protein 43): involved in, ISO
- Slc41a1 (solute carrier family 41 member 1): involved in, ISS; IEA; ISO
- Atp1b1 (ATPase Na+/K+ transporting subunit beta 1): involved in, IDA PMID:15327400
- Cacna1d (calcium voltage-gated channel subunit alpha1 D): involved in, IMP PMID:17287512
- Slc41a2 (solute carrier family 41 member 2): acts upstream of or within, ISO | involved in, IEA

Genes annotated directly: involved in, IEA (21):
Slc39a5 Trpm5 Trpm8 Slc39a2 Slc39a13 Slc39a7 Slc39a3 Slc39a8 Slc39a1 Ndfip1 Slc39a6 Ndfip2 Slc39a12 Slc39a11 Slc39a4 Kcnj15 Trpm7 Slc39a9 Slc39a10 Slc11a2 Slc39a14

Identifier: GO:0030001
Parent terms: is a monoatomic cation transport
Child terms with annotated genes: transition metal ion transport (114); potassium ion transport (175); sodium ion transport (190); calcium ion transport (273); lithium ion transport (1); lead ion transport (1); magnesium ion transport (22)
